# response to interferon-beta

Organism: Homo sapiens
Source: Gene Ontology annotations
Aspect: biological process
Evidence codes: IBA biological aspect of ancestor; IDA direct assay; IMP mutant phenotype; ISS sequence or structural similarity

Any process that results in a change in state or activity of a cell or an organism (in terms of movement, secretion, enzyme production, gene expression, etc.) as a result of an interferon-beta stimulus. Interferon-beta is a type I interferon.

Genes annotated directly (11):
- XAF1 (XIAP associated factor 1): involved in, IDA PMID:18035482
- IFITM1 (interferon induced transmembrane protein 1): involved in, IDA PMID:21253575; IBA
- PLSCR1 (phospholipid scramblase 1): involved in, IMP PMID:15308695
- BST2 (bone marrow stromal cell antigen 2): involved in, ISS
- C9JQL5: involved in, IBA
- STAT1 (signal transducer and activator of transcription 1): involved in, IMP (occurs in dendritic cell, human) PMID:24882218
- SHFL (shiftless antiviral inhibitor of ribosomal frameshifting): involved in, IDA PMID:27974568
- IFITM2 (interferon induced transmembrane protein 2): involved in, IDA PMID:21253575; IBA
- IKBKE (inhibitor of nuclear factor kappa B kinase subunit epsilon): involved in, IMP (occurs in dendritic cell, human; has input TRIM6) PMID:24882218
- IFITM3 (interferon induced transmembrane protein 3): involved in, IDA PMID:21253575; IBA
- IFNAR2 (interferon alpha and beta receptor subunit 2): involved in, IMP PMID:26424569; IDA PMID:7759950

Further genes annotated to more specific terms (24):
- ACOD1 (aconitate decarboxylase 1)
- TRAF3IP3 (TRAF3 interacting protein 3)
- IRF1 (interferon regulatory factor 1)
- CALM1 (calmodulin 1)
- IFNAR1 (interferon alpha and beta receptor subunit 1)
- UBE2G2 (ubiquitin conjugating enzyme E2 G2)
- IRGM (immunity related GTPase M)
- AIM2 (absent in melanoma 2)
- IFNB1 (interferon beta 1)
- NDUFA13 (NADH:ubiquinone oxidoreductase subunit A13)
- HTRA2 (HtrA serine peptidase 2)
- MAVS (mitochondrial antiviral signaling protein)
- UBE2K (ubiquitin conjugating enzyme E2 K)
- CAMK2A (calcium/calmodulin dependent protein kinase II alpha)
- MNDA (myeloid cell nuclear differentiation antigen)
- IFI16 (interferon gamma inducible protein 16)
- CDC34 (cell division cycle 34, ubiquitin conjugating enzyme)
- PYHIN1 (pyrin and HIN domain family member 1)
- TRIM6 (tripartite motif containing 6)
- HCN1 (hyperpolarization activated cyclic nucleotide gated potassium channel 1)
- OAS1 (2'-5'-oligoadenylate synthetase 1)
- PNPT1 (polyribonucleotide nucleotidyltransferase 1)
- PYDC5 (pyrin domain containing 5)
- CAPN2 (calpain 2)

Identifier: GO:0035456
Synonyms: response to fiblaferon; response to fibroblast interferon; response to interferon beta
Parent terms: is a response to cytokine
Child terms with annotated genes: cellular response to interferon-beta (27)
